Set: A431 Nuclear N2 30609389
Species: Homo sapiens
Database: Enrichr library SubCell BarCode
Set type: proteins located in a subcellular compartment
Resource: http://www.subcellbarcode.org/

Genes (331):
ABRAXAS1, ACAD10, ACIN1, ACOT2, ACSF3, ADNP2, ANKRD11, AP2B1, AQP3, ASB7, ATF7, ATRX, BACC1, BCAT2, BCKDK, BCOR, BHLHE41, BIRC5, BNC1, BPTF, BRD2, BRD3, BUD23, C1orf174, C8orf82,
CAAP1, CABIN1, CACTIN, CBLL1, CBX5, CCNK, CDC7, CDCA2, CDCA5, CDK12, CEBPB, CEBPG, CENPK, CHAF1B, CHERP, CIPC, CLK1, CLK2, CLK3, CNIH4, CPSF1, CRYZ, CS, CSNK1D, CSTF1,
CSTF2, CSTF2T, CSTF3, CWC22, D2HGDH, DAPK1, DARS2, DAXX, DDX1, DDX17, DDX39A, DDX39B, DDX41, DDX49, DEDD, DEK, DGCR6L, DHX34, DHX35, DHX8, DNLZ, DNTTIP1, EARS2, EHMT1, EHMT2,
ELF3, ELOA, ESCO1, FARS2, FIP1L1, FOSB, FOSL1, FOSL2, FOXE1, FRG1, G3BP1, GATA6, GATAD2A, GLS2, GPATCH1, GRK6, H2BC1, HCFC2, HDAC3, HIRA, HLTF, HMBOX1, HMG20A, HMGCL, HMGN1,
HMGN2, HMGN3, HMGXB4, HNRNPH2, HOXA13, IBA57, IK, ING4, ING5, IRX2, ISOC2, JADE2, JDP2, JRKL, JUND, KAT7, KCTD18, KDM1B, KDM2A, KDM5B, KDM6B, KHDRBS1, KHDRBS3, KIF18B, KIF22,
KRT7, L3MBTL3, LCOR, LIG3, LIPT2, LMNA, LMNB1, LRIF1, LRRC1, LYRM4, MAFF, MARVELD1, MAU2, MAZ, MBD2, MCM3AP, MDN1, MEAF6, METTL22, MGA, MGLL, MORF4L2, MPG, MPHOSPH8, MT-ATP8,
MTA1, MTHFD2L, MTRF1L, MUM1, N4BP2L2, NARS2, NCOA5, NEIL3, NFIA, NFIB, NFIC, NFIX, NIPBL, NIPSNAP1, NIPSNAP2, NKTR, NMNAT3, NOP10, NR2C1, NR2F1, NR2F2, NR2F6, NSMCE1, NSMCE2, NSMCE3,
NSMCE4A, NSRP1, NT5DC2, NT5DC3, NTHL1, NUP153, NUP214, NUP37, NUP43, NUP50, NUP58, NUSAP1, OPA3, ORC3, OXLD1, PARN, PARP1, PAXBP1, PCED1B, PCGF1, PCGF6, PDS5B, PEG3, PHF5A, PHF8,
PHLDA3, PHRF1, PIAS1, PKP3, PLK2, POGZ, POLR2A, POLR2C, POLR2G, PPP1CC, PRC1, PRKDC, PRR12, PRRG4, PSIP1, RAD21, RAE1, RANBP2, RBBP6, RBM12B, RBM14, RBM15, RBM17, RBM27, RBM39,
RBM6, RCC1, REXO1, RIF1, RING1, RLF, RNF168, RNF169, RP9, RSPH4A, RSRC1, RUNX2, SAMD1, SEH1L, SENP1, SENP2, SENP7, SERPINC1, SETD2, SETD5, SF3A1, SF3A2, SF3A3, SF3B1, SF3B3,
SF3B4, SIMC1, SLC25A29, SLF2, SLIRP, SLX9, SMARCA1, SMC5, SMC6, SMU1, SNRPB2, SNRPC, SNRPE, SNRPG, SNW1, SOCS5, SOX15, SP2, SPTBN4, SRCAP, SREK1, STAG1, STAG2, STK35, SUPT6H,
SYMPK, TAF2, TARDBP, TAS2R10, TCF20, TEAD3, TEF, TFAP4, TFIP11, THRB, TIMM13, TJP1, TLE5, TMPO, TNRC18, TOX4, TRIM41, TRPT1, TSPAN2, TTC14, TTN, UBN2, UIMC1, USF1, VIM,
VIRMA, VPS72, VRK3, WBP11, WDFY4, WDR83, WDR89, WHR1, WIZ, WTAP, YLPM1, ZBTB33, ZBTB4, ZBTB40, ZBTB44, ZBTB7A, ZC3H13, ZC3H18, ZFHX2, ZFP1, ZNF114, ZNF200, ZNF236, ZNF24, ZNF280D,
ZNF513, ZNF628, ZNF644, ZNF646, ZNF865, ZSCAN29
